Organism: Homo sapiens
Source: miEAA, GO Annotations indirect mature

microRNAs (27):
- hsa-miR-6893-5p
- hsa-miR-6776-5p
- hsa-miR-6849-3p
- hsa-miR-4768-3p
- hsa-miR-6501-3p
- hsa-miR-203a-3p
- hsa-miR-1827
- hsa-miR-302f
- hsa-miR-6742-3p
- hsa-miR-6766-5p
- hsa-miR-940
- hsa-miR-139-3p
- hsa-miR-451b
- hsa-miR-6840-3p
- hsa-miR-665
- hsa-miR-219b-3p
- hsa-miR-4722-5p
- hsa-miR-363-5p
- hsa-miR-6720-5p
- hsa-miR-4483
- hsa-miR-6512-3p
- hsa-miR-4432
- hsa-miR-4696
- hsa-miR-1293
- hsa-miR-6808-5p
- hsa-miR-6756-5p
- hsa-miR-6745

microRNA set: regulation of engulfment of apoptotic cell (GO:1901074)
